Organism: Sus scrofa
Source: Gene Ontology annotations
Aspect: molecular function
Evidence codes: IBA biological aspect of ancestor; IEA electronic annotation

Genes annotated directly (13):
- ABCA1 (ATP binding cassette subfamily A member 1): enables, IEA
- SEC61A1 (SEC61 translocon subunit alpha 1): enables, IBA
- SEC61G (SEC61 translocon subunit gamma): enables, IEA; IBA
- SEC62 (SEC62 homolog, preprotein translocation factor): enables, IBA
- TIMM17A (translocase of inner mitochondrial membrane 17A): contributes to, IBA | enables, IEA
- TIMM17B (translocase of inner mitochondrial membrane 17B): contributes to, IBA | enables, IEA
- TIMM22 (translocase of inner mitochondrial membrane 22): enables, IBA; IEA
- TIMM23 (translocase of inner mitochondrial membrane 23): enables, IEA; IBA
- TMED10: enables, IEA
- TOMM22 (translocase of outer mitochondrial membrane 22): contributes to, IBA
- TOMM40 (translocase of outer mitochondrial membrane 40): enables, IEA
- TOMM40L (translocase of outer mitochondrial membrane 40 like): enables, IEA; IBA
- TOMM70 (translocase of outer mitochondrial membrane 70): contributes to, IBA

GO term: transmembrane protein transporter activity
Enables the transfer of a protein from one side of a membrane to the other.
Identifier: GO:0008320
Synonyms: protein transmembrane transporter activity
Parent terms: is a macromolecule transmembrane transporter activity; is a protein transporter activity
